# mmp8

Organism: Homo sapiens
Source: Harmonizome dataset GeneRIF Biological Term Annotations
Set type: biological term
Association: gene-biological term associations from literature-supported statements describing functions of genes
Measurement: association by literature curation

matrix metallopeptidase 8. This gene encodes a member of the matrix metalloproteinase (MMP) family of proteins. These proteins are involved in the breakdown of extracellular matrix in embryonic development, reproduction, and tissue remodeling, as well as in disease processes, such as arthritis and metastasis. Proteolysis at different sites on this protein results in multiple active forms of the enzyme with distinct N-termini. This protein functions in the degradation of type I, II and III collagens. The gene is part of a cluster of MMP genes which localize to chromosome 11q22.3. Alternative splicing results in multiple transcript variants. [provided by RefSeq, Jan 2015] (NCBI Entrez Gene Database, 4317)

Genes (20):
BSG, CDH1, CXCL8, DCN, EFNB1, HGF, IL6, ITGB1, MIR21, MMP1, MMP13, MMP2, MMP3, MMP8, MMP9, RLN2, SLPI, TFPI, TIMP1, TIMP2
